dipeptidase activity
Homo sapiens, Gene Ontology annotations

Catalysis of the hydrolysis of a dipeptide.

Identifier: GO:0016805
Parent terms: is a exopeptidase activity
Child terms with annotated genes: metallodipeptidase activity (9); proline dipeptidase activity (1)
Aspect: molecular function
Evidence codes: EXP inferred from experiment; IBA biological aspect of ancestor; IDA direct assay; IEA electronic annotation; ISS sequence or structural similarity; NAS non-traceable author statement

Genes annotated directly (7):
- DPEP2 (dipeptidase 2): enables, IDA PMID:32325220; IEA; ISS; IBA
- PM20D2 (peptidase M20 domain containing 2): enables, IDA PMID:24891507; IEA; IBA
- DPEP3 (dipeptidase 3): enables, ISS
- NAALAD2 (N-acetylated alpha-linked acidic dipeptidase 2): enables, NAS PMID:10085079
- CNDP2 (carnosine dipeptidase 2): enables, EXP PMID:12473676; EXP PMID:19346245; IEA; IBA
- CNDP1 (carnosine dipeptidase 1): enables, IDA PMID:24891507; IBA
- DPEP1 (dipeptidase 1): enables, IDA PMID:32325220; IEA; IBA

Genes annotated directly: enables, IEA (4):
- FOLH1 (folate hydrolase 1)
- SCRN1 (secernin 1)
- SCRN2 (secernin 2)
- SCRN3 (secernin 3)

Shown not to apply (1):
- DPEP3 : enables, IDA PMID:32325220; IBA

Further genes annotated to more specific terms (6):
ACE, ADAM10, ADAM17, CPQ, MEP1A, PEPD
